# mir-188

Organism: Mus musculus
Source: miEAA, miRBase Family precursor

microRNAs (2):
- mmu-mir-188
- mmu-mir-532
